Organism: Bos taurus
Source: Gene Ontology annotations
Aspect: biological process
Evidence codes: IBA biological aspect of ancestor

Genes annotated directly (2):
- FILIP1L (filamin A interacting protein 1 like): involved in, IBA
- CTTNBP2NL (CTTNBP2 N-terminal like): involved in, IBA

Further genes annotated to more specific terms (2):
- F6QSX2
- USH1C (USH1 protein network component harmonin)

GO term: protein localization to actin cytoskeleton
A process in which a protein is transported to, or maintained in, the location of an actin cytoskeleton.
Identifier: GO:1903119
Synonyms: protein localisation in actin cytoskeleton; protein localisation to actin cytoskeleton; protein localization in actin cytoskeleton
Parent terms: is a protein localization to cytoskeleton
Child terms with annotated genes: protein localization to microvillus (2)
